# ABplaaaaapp

Organism: Caenorhabditis elegans
Source: Alliance of Genome Resources curated wild-type expression

embryonic cell

Genes expressed here (3):
- ten-1 (EGF-like domain-containing protein;Teneurin-1;Tox-GHH domain-containing protein): (Nematoda Life Stage, in situ reporter) PMID:15936327
- egl-18 (Putative transcription factor egl-18): (Nematoda Life Stage, in situ reporter) PMID:11532911
- elt-6 (Transcription factor elt-6): (Nematoda Life Stage, in situ reporter) PMID:11532911

Identifier: WBbt:0006428
Parent terms: is a embryonic cell
